Organism: Danio rerio
Source: FishEnrichr library GO Molecular Function 2018
Set type: genes annotated to a Gene Ontology molecular function

Genes (12):
fshr, mchr2, tshr, lhcgr, gnrhr4, mchr1a, mchr1b, gnrhr1, gnrhr2, gnrhr3, LOC100535160, gpr173

Set: protein-hormone receptor activity (GO:0016500)
